GO term: cardioblast differentiation
Species: Homo sapiens
Database: Gene Ontology annotations
Description: The process in which a relatively unspecialized mesodermal cell acquires the specialized structural and/or functional features of a cardioblast. A cardioblast is a cardiac precursor cell. It is a cell that has been committed to a cardiac fate, but will undergo more cell division rather than terminally differentiating.
Identifier: GO:0010002
Synonyms: cardiac precursor cell differentiation; cardioblast cell differentiation
Parent terms: is a cardiocyte differentiation; is a stem cell differentiation
Child terms with annotated genes: cardiac muscle cell myoblast differentiation (9)
Aspect: biological process
Evidence codes: IDA direct assay; IEA electronic annotation; ISS sequence or structural similarity

Genes annotated directly (3):
- EEF1AKMT4-ECE2 (EEF1AKMT4-ECE2 readthrough): involved in, ISS
- TGFB2 (transforming growth factor beta 2): involved in, IDA PMID:15896309
- ECE2 (endothelin converting enzyme 2): involved in, IEA

Further genes annotated to more specific terms (9):
NRG1 TBXT RBPJ MYOCD SRF NOTCH1 GREM1 REST TBX2
